neuromuscular process controlling posture (GO:0050884)
Rattus norvegicus, miEAA, GO Annotations indirect mature

microRNAs (1):
- rno-miR-132-3p
